Organism: Homo sapiens
Source: MSigDB 2026.2.Hs, GO biological process

Members (433):
ADAM17, ADCY7, AGER, AHR, AIRE, AKIRIN2, ALOX15, ANXA1, ARG1, ARID5A, ASCL2, AZGP1, B2M, BACH2, BATF, BCL10, BCL6, BMX, BRD2, BRD4, BTK, BTLA, BTN3A2, BTN3A3, C1QA,
C1QB, C1QC, C1R, C1S, C2, C3, C4A, C4BPA, C4BPB, C5, CARD9, CCL19, CCR2, CCR6, CD160, CD19, CD1A, CD1B, CD1C, CD1D, CD1E, CD226, CD247, CD27, CD274,
CD3D, CD3E, CD3G, CD4, CD40, CD40LG, CD46, CD55, CD69, CD7, CD70, CD74, CD80, CD81, CD8A, CD8B, CEACAM1, CLC, CLCF1, CLEC6A, CLEC7A, CR1, CR1L, CR2, CRACR2A,
CSF2RB, CTSC, CTSH, CTSL, CTSS, CX3CR1, CXCL13, CYRIB, DENND1B, EBI3, EIF2AK4, EMP2, ENTPD7, EP300, EPHB2, EXOSC3, EXOSC6, FADD, FBXO38, FCER1A, FCER1G, FCER2, FCGR1A, FCGR1BP, FCGR2A,
FCGR2B, FCGR2C, FCGR3A, FCGR3B, FCMR, FCRLB, FOXJ1, FOXP3, FUT7, FZD5, GATA3, GNL1, GPR183, HAVCR2, HFE, HLA-A, HLA-B, HLA-C, HLA-DRA, HLA-DRB1, HLA-DRB3, HLA-E, HLA-F, HLA-G, HLA-H,
HMCES, HMGB1, HSPD1, IFNA10, IFNA14, IFNA16, IFNA17, IFNA2, IFNA21, IFNA4, IFNA5, IFNA6, IFNA7, IFNA8, IFNB1, IFNE, IFNG, IFNK, IFNW1, IGHA1, IGHA2, IGHD, IGHE, IGHG1, IGHG2,
IGHG3, IGHG4, IGHM, IGHV1-18, IGHV1-24, IGHV1-3, IGHV1-45, IGHV1-58, IGHV1-69, IGHV1-69-2, IGHV1-69D, IGHV2-26, IGHV2-5, IGHV2-70, IGHV2-70D, IGHV3-11, IGHV3-13, IGHV3-15, IGHV3-16, IGHV3-20, IGHV3-21, IGHV3-23, IGHV3-30, IGHV3-33, IGHV3-35,
IGHV3-38, IGHV3-43, IGHV3-48, IGHV3-49, IGHV3-53, IGHV3-64, IGHV3-64D, IGHV3-66, IGHV3-7, IGHV3-72, IGHV3-73, IGHV3-74, IGHV4-28, IGHV4-31, IGHV4-34, IGHV4-39, IGHV4-4, IGHV4-59, IGHV4-61, IGHV5-10-1, IGHV5-51, IGHV6-1, IGHV7-4-1, IGHV7-81, IGHV8-51-1,
IGKC, IGLC1, IGLC2, IGLC3, IGLC6, IGLC7, IGLL1, IGLL5, IL10, IL12A, IL12B, IL12RB1, IL12RB2, IL17A, IL17B, IL17C, IL17F, IL17RA, IL17RB, IL17RC, IL17RE, IL18, IL18BP, IL18R1, IL18RAP,
IL1B, IL1R1, IL2, IL21, IL21R, IL23A, IL23R, IL25, IL27, IL27RA, IL2RB, IL2RG, IL33, IL33R, IL4, IL40, IL4I1, IL6, IL6R, IL6ST, IL9R, IRF1, IRF4, IRF7, ITK,
JAG1, JAK1, JAK3, JCHAIN, JUNB, KLHL22, KLHL6, KLRC1, KLRD1, KMT5B, KMT5C, LAG3, LEF1, LGALS1, LGALS9, LIG4, LILRB1, LILRB4, LOXL3, LY9, MAD2L2, MALT1, MAP3K7, MAPK3, MEF2C,
MICA, MIR21, MLH1, MR1, MSH2, MSH6, MTOR, MYO1G, NBN, NCKAP1L, NECTIN2, NFKBID, NFKBIZ, NLRP10, NLRP3, NMU, NOTCH1, OPA1, PARP3, PAXIP1, PCYT1A, PDCD1, PHB1, PIK3CD, PIK3CG,
PLA2G4A, PMS2, PRDM16, PRF1, PRKAA1, PRKCQ, PRKCZ, PSG9, PSMA1, PSMA2, PSMA3, PSMA4, PSMA5, PSMA6, PSMA7, PSMB1, PSMB10, PSMB2, PSMB3, PSMB4, PSMB8, PSMB9, PTPRC, PVR, PYCARD,
RAET1E, RAET1G, RAET1L, RAG1, RAP1GAP, RAP1GAP2, RAPGEF3, RAPGEF4, RC3H1, RC3H2, RFTN1, RIF1, RIPK2, RIPK3, RNF168, RNF8, RORA, RORC, RSAD2, RTKN2, SAMSN1, SANBR, SASH3, SCART1, SECTM1,
SEMA4A, SHLD1, SHLD2, SHLD3, SIPA1, SIRT1, SKAP1, SLA2, SLAMF1, SLAMF6, SLC11A1, SLC15A4, SLC22A13, SMAD7, SNAP23, SOCS3, SOCS5, SPN, STAT3, STAT4, STAT5A, STX11, STX7, STXBP2, SUPT6H,
SUSD4, SYK, TAP1, TAP2, TBX21, TEC, TFRC, TGFB1, TLR4, TLR8, TMEM98, TNFAIP3, TNFRSF11A, TNFRSF14, TNFRSF1B, TNFRSF21, TNFSF13, TNFSF18, TNFSF4, TP53BP1, TRAC, TRAF2, TRAF3IP2, TRAF6, TRAV16,
TRAV18, TRAV3, TRAV40, TRAV8-1, TRAV8-2, TRAV8-3, TRAV8-4, TRAV8-6, TRAV9-1, TRAV9-2, TRBC1, TRBC2, TRDC, TREM2, TRGC1, TRGC2, TRPM4, TXK, UFL1, ULBP1, ULBP2, ULBP3, USP5, VAMP8, WAS,
XCL1, YWHAG, ZAP70, ZBTB1, ZBTB16, ZBTB46, ZC3H12A, ZP3

Gene set: GOBP_ADAPTIVE_IMMUNE_RESPONSE
adaptive immune response
Exact source: GO:0002250
